mitochondrial complex III deficiency nuclear type 8
Danio rerio, Alliance of Genome Resources disease annotations

A mitochondrial complex III deficiency characterized by childhood onset of progressive neurodegeneration that has material basis in homozygous mutation in the LYRM7 gene on chromosome 5q23.

Identifier: DOID:0080117
Synonyms: MC3DN8
Parent terms: is a mitochondrial complex III deficiency
Evidence codes: IEA electronic annotation

Associated genes (1):
- lyrm7 (LYR motif containing 7): implicated via orthology, IEA based on LYRM7 (Hsa), MZM1 (Sce)
